# amino acid transport

Organism: Saccharomyces cerevisiae S288C
Source: Gene Ontology annotations
Aspect: biological process
Evidence codes: IBA biological aspect of ancestor; IDA direct assay; IEA electronic annotation; IMP mutant phenotype

The directed movement of amino acids, organic acids containing one or more amino substituents, into, out of or within a cell, or between cells, by means of some agent such as a transporter or pore.

Genes annotated directly (13):
- AVT1 (Avt1p): involved in, IMP PMID:11274162
- YHC3 (amino acid transporter YHC3): involved in, IBA
- AGP1 (amino acid transporter AGP1): involved in, IDA PMID:10654085; IEA
- AGP3 (amino acid permease AGP3): involved in, IDA PMID:10654085; IMP PMID:14697254; IEA
- BTN2 (Btn2p): involved in, IMP PMID:15701790
- BAP3 (amino acid transporter BAP3): involved in, IDA PMID:10654085; IEA
- BAP2 (branched-chain amino acid permease BAP2): involved in, IDA PMID:10654085; IEA
- TAT1 (amino acid transporter TAT1): involved in, IDA PMID:10654085; IEA
- AUA1 (Aua1p): involved in, IMP PMID:8497191
- GAP1 (amino acid permease GAP1): involved in, IMP PMID:6759873; IEA
- GNP1 (glutamine permease GNP1): involved in, IDA PMID:10654085; IEA
- DIP5 (dicarboxylic amino acid permease): involved in, IDA PMID:10654085; IEA
- AVT7 (Avt7p): involved in, IMP PMID:25266154

Genes annotated directly: involved in, IEA (13):
SSY1, SAM3, TPO5, PUT4, HNM1, CAN1, HIP1, LYP1, MMP1, TAT2, ALP1, AGP2, UGA4

Further genes annotated to more specific terms (32):
AGC1 AQR1 ATG22 AVT2 AVT3 AVT4 AVT5 AVT6 ERS1 FSF1 HEM25 ILT1 MUP1 MUP3 NPR2 ODC1 ODC2 ORT1 QDR2 QDR3 RTC2 VBA1 VBA2 VBA3 VBA4
VBA5 VSB1 YCT1 YMC1 YMC2 YPQ1 YPQ2

Identifier: GO:0006865
Parent terms: is a transport
Child terms with annotated genes: amino acid transmembrane transport (52); acidic amino acid transport (6); basic amino acid transport (19); neutral amino acid transport (22); L-amino acid transport (31); gamma-aminobutyric acid transport (2); methionine transport (2); ornithine transport (3); tryptophan transport (2)
